# phosphatidylinositol phosphate binding

Organism: Xenopus laevis
Source: Gene Ontology annotations
Aspect: molecular function
Evidence codes: IEA electronic annotation; ISS sequence or structural similarity

Binding to phosphatidylinositol phosphate.

Genes annotated directly (2):
- dennd1a.S (DENN domain containing 1A S homeolog): enables, ISS
- wdr45.S (WD repeat domain 45 S homeolog): enables, ISS

Genes annotated directly: enables, IEA (6):
- arhgap32.L (Rho GTPase activating protein 32 L homeolog)
- arhgap32.S (Rho GTPase activating protein 32 S homeolog)
- phlda1.L (pleckstrin homology-like domain, family A, member 1 L homeolog)
- phlda2.L (pleckstrin homology-like domain, family A, member 2 L homeolog)
- snx3.L (sorting nexin 3 L homeolog)
- snx3.S (sorting nexin 3 S homeolog)

Further genes annotated to more specific terms (26):
golph3l.S arfip1.S kcnq1.L snx27.L zfyve26.L arfip2.L vps36.L wdr45b.S mapkap1.L golph3l.L golph3.S rag2.S clvs1.L wipi1.L golph3.L wipi2.L exoc7.L wipi1.S sap30l.L snx14.L snx27.S amer2.S arap3.L sap30l.S arfgap1l.S
arfip1.L

Identifier: GO:1901981
Parent terms: is a phospholipid binding
Child terms with annotated genes: phosphatidylinositol-4,5-bisphosphate binding (4); phosphatidylinositol-3,4,5-trisphosphate binding (4); phosphatidylinositol-5-phosphate binding (2); phosphatidylinositol-3-phosphate binding (12); phosphatidylinositol-4-phosphate binding (9); phosphatidylinositol-3,5-bisphosphate binding (6)
